# THAP8 (THAP domain containing 8)

Organism: Homo sapiens
Source: ChEA3, ARCHS4 co-expression library
Content: the 300 genes whose expression follows the factor's most closely across public RNA-seq samples

Co-expressed genes (300):
NDUFB11, PAFAH1B3, YIF1A, PSMB6, TBCB, TIMM17B, UQCRC1, FLYWCH2, LHX2, COPE, DDAH2, EMC6, CHCHD2, RPS15AP38, MRPS26, PRAF2, PSPHP1, MIF, ALKBH7, PSPH, PHPT1, GDAP1L1, COX5A, PDCD2L, PSMD8,
ROMO1, MDK, WDR18, NIPSNAP1, PSMA7, TUBA1A, POP7, TUBB2A, UCHL1, PPP1CA, TMEM147, HSD17B10, NEDD8, RNF5, HINT2, SEC13, LSM2, DTYMK, GABARAP, AURKAIP1, ZNF886P, TUBB2B, RPUSD3, ECH1, NDUFB8,
MRPL43, TPI1, JPT1, SSNA1, LSM4, AP2S1, ANAPC11, HDHD5, EIF4EBP1, MAGED4B, SVBP, PSMB7, MRPL55, HSPBP1, DMAC2, RTL8C, LMAN2, NDUFA11, MRPL41, IMP3, NUBP2, NDUFAF3, SMARCB1, JAGN1, MCRIP1,
MRPL11, TMEM160, ATXN10, MLF2, SNRPB, VKORC1, CUTA, YWHAQ, ACAT2, SLC25A1, MRPS34, CPNE1, TUBB3, BPHL, SCAND1, STYXL1, PPP2R1A, PRDX4, EIF6, NDN, MYDGF, IFI27L1, SCAMP3, CUEDC2, MACROH2A2,
TARBP2, INA, TPGS2, SAT2, ATP5PO, NHP2, NDUFS8, LSM7, KLHDC8B, GCAT, CNPY2, TIMM13, USP11, NME4, PRELID1, ARMCX7P, NDUFB10, SP1, BCKDHA, BNIP3, MORN4, PIN1, MZT2B, NUFIP2, ATP6V1F,
DCTN3, ALG3, LAGE3, ADRM1, TSG101, RPL15, NUDC, PSMD4, ATP5F1B, PEPD, PSMB1, MIIP, ISLR2, TRAPPC4, RTL8A, PQBP1, ATAT1, TPBGL, YIF1B, MAGED2, RPS15, MRPL28, EDF1, NGRN, POLR2G,
KRTAP8-3P, TUBG1, DPYSL5, FARSA, CYC1, COPS6, PMVK, ETFB, CENPV, CDK2AP2, SLC25A11, FDPS, DEFB119, IFT27, GNG5, LYPLA2, POLD2, MLLT11, NUDT16L1, NDUFAB1, ECHS1, CIAO2B, COPS9, NARF, TMED1,
SLK, PAGR1, EBP, TRAPPC6A, PSMC3, HNRNPA1P40, NDUFS2, FAM236A, LARP7P1, MAGED1, MACF1, RUVBL2, FTL, MAGEF1, COPZ1, ATP5MC2, RNF181, TMEM9, BRK1, DALRD3, THOC3, DPCD, GCHFR, BSCL2, MTX2,
DCTN2, UBR5, MTFP1, ATP11B, B4GAT1, TXN2, MDH2, GPX4, RCE1, SFPQ, SMG1, GPAA1, DYNLT1, DTD1, POLR2J, ACOT7, MAP6, LDOC1, VPS72, SPAG7, ZCRB1, IQGAP1, TCAIM, RTL8B, MRFAP1,
POLR2E, DGCR6L, AIP, MBNL1, ZSCAN18, ACTG1, ATP5IF1, PAM16, CD320, NUDT14, PDE6D, ITPA, MRPL52, BUD31, RPL39P25, ZNF622, SSR2, MAGED4, PGAM1, SHISA5, MEA1, FUNDC2, ANAPC13, FAM120A, PUF60,
YIPF3, CCS, CAST, BLCAP, BCKDK, MRPL37, DOLPP1, PFDN1, OAZ2, MRPL16, R3HCC1, DAD1, MANBAL, REC8, LAMTOR5, RPS5, TIMMDC1, UBE2E3, PPP1R11, MTG1, SRP14, NXT1, CHCHD6, CRMP1, TERF2IP,
LSM10, PCNX1, EMC4, TMEM14C, KLHDC3, RPL27AP8, ENO2, HNRNPU, MAD2L2, HIPK1, MRPS24, ARL3, NDUFS4, PTOV1, SURF2, GAPDH, PCBP4, VPS13D, DPYSL4, STMN4, RPS19BP1, TM9SF3, EIF1B, LUZP4, NAA38
